Organism: Homo sapiens
Source: Rat Genome Database disease ontology annotations
Further genes annotated only to more specific terms: 2109
Evidence codes: EXP inferred from experiment; IAGP association of genotype and phenotype; IDA direct assay; IEP expression pattern; IMP mutant phenotype; ISO sequence orthology

Genes annotated directly (230):
- S100B (S100 calcium binding protein B): IEP PMID:21034449
- EDN1: EXP from CTD PMID:23451061
- UCN (urocortin): EXP from CTD PMID:10213916
- CX3CR1: ISO PMID:23110394; ISO PMID:23299473
- AGTR1: ISO PMID:15153562
- CAMK2A: ISO PMID:12176168
- CCL2: EXP from CTD PMID:14570645; ISO PMID:20921064
- GALNS: EXP from CTD PMID:7849337
- TAC1: EXP from CTD PMID:14499429; ISO PMID:18053315
- SPARC: ISO PMID:17717147
- HP: ISO PMID:12669191
- TRPV1: EXP from CTD PMID:17575321; ISO PMID:21958434
- MTOR: treatment, ISO PMID:23211629
- F2RL1: EXP from CTD PMID:12682265
- VEGFA: EXP from CTD PMID:19324842
- TES: EXP from CTD PMID:39237074
- PTGES: EXP from CTD PMID:25314295; ISO PMID:15044444
- MBP: EXP from CTD PMID:15159442
- ALOX15: ISO PMID:17384141; ISO PMID:19787041
- CRHR2: EXP from CTD PMID:16855006
- IL13 (interleukin 13): EXP from CTD PMID:22867017
- CCR1: ISO PMID:17234893; ISO PMID:18088392
- PCSK2: ISO PMID:14630714; ISO PMID:27837406
- AGT: EXP from CTD PMID:15944212
- FGG: treatment, ISO PMID:11490095
- SELENOS: EXP from CTD PMID:16227999
- SERPINC1: ISO PMID:17850787 | treatment, IDA PMID:16095456
- TGFA (transforming growth factor alpha): EXP from CTD PMID:11919079
- SPP1: ISO PMID:16105024
- F2R: EXP from CTD PMID:20008134
- IL1RN: EXP from CTD PMID:25665855; ISO PMID:15050649
- PARP1: EXP from CTD PMID:18261157
- CXCL1: ISO PMID:19497959; ISO PMID:8833037
- OXT: EXP from CTD PMID:18940936
- PTGDR2: ISO PMID:21646789
- IL4I1: EXP from CTD PMID:36537648
- SERPING1: treatment, IDA PMID:27153875
- PGF: IDA PMID:19356732 | severity, IEP PMID:17157858; ISO PMID:15911697
- LTB4R: EXP from CTD PMID:10934231
- HMGB1: EXP from CTD PMID:21617575
- CABS1: treatment, IDA PMID:25632019
- PLAA: EXP from CTD PMID:11094054
- PLAUR (plasminogen activator, urokinase receptor): EXP from CTD PMID:22261521
- EFNB1: EXP from CTD PMID:24098442
- MPO: EXP from CTD PMID:10407471
- TSC2: EXP from CTD PMID:26297436
- ADIPOQ: EXP from CTD PMID:12860835
- SCGB1A1: EXP from CTD PMID:16052892
- MYD88: EXP from CTD PMID:22053092
- ANGPT1: EXP from CTD PMID:18480750
- TLR2: EXP from CTD PMID:22178603; IEP PMID:25048443; ISO PMID:16154916; 2 more
- ABCB4 (ATP binding cassette subfamily B member 4): EXP from CTD PMID:22022477
- KLK1: ISO PMID:17015177
- MIF: EXP from CTD PMID:20127836; ISO PMID:16455830; ISO PMID:17435771
- SULT2B1: EXP from CTD PMID:27052460
- A2M: ISO PMID:6202298
- S100A8: ISO PMID:15221771
- ALOX5AP: ISO PMID:19749079
- LCN2: EXP from CTD PMID:20118187
- CDK5: ISO PMID:16407116
- CCK: EXP from CTD PMID:14599722
- TFRC: EXP from CTD PMID:16603144
- CHRNB2: EXP from CTD PMID:20943775
- PLAU: IEP PMID:20646237; ISO PMID:20466854
- ITGAL: ISO PMID:15037117
- TF: EXP from CTD PMID:20008134
- CXCL3: ISO PMID:8833037
- PLA2G4A (phospholipase A2 group IVA): ISO PMID:17305324
- TRPC1: EXP from CTD PMID:25736131
- CLN6: EXP from CTD PMID:23789114
- TFAM: ISO PMID:22469910
- TGFB1: EXP from CTD PMID:19138248
- POMC: IEP PMID:21378282; ISO PMID:2550304; ISO PMID:27837406
- EPO: EXP from CTD PMID:21497595
- COL2A1: EXP from CTD PMID:24144632
- IL17A: EXP from CTD PMID:22617429
- VDR: IMP PMID:20008294
- KCNK2: ISO PMID:22273507
- LTF: EXP from CTD PMID:16141546
- ADORA1 (adenosine A1 receptor): ISO PMID:2167912
- PTGER4: EXP from CTD PMID:18287210 | treatment, ISO PMID:18498708
- TLR6: ISO PMID:16154916; ISO PMID:20016195
- UCN3: EXP from CTD PMID:16855006
- SELL: ISO PMID:22391529
- CYP3A4: IEP PMID:17576808; ISO from CTD PMID:21467745
- CD3E: EXP from CTD PMID:22325453
- SPINK1: ISO PMID:7526044
- TNFRSF11B: EXP from CTD PMID:23333834
- MMP9: EXP from CTD PMID:24429678; ISO PMID:16489579
- KDM3B: IAGP from ClinVar PMID:25741868
- THBD: treatment, IDA PMID:24004409
- ACSL4: ISO PMID:14622223
- STS: EXP from CTD PMID:24497646
- MKI67: IEP PMID:21536322
- NR1H4: EXP from CTD PMID:29142166
- MASP2 (MBL associated serine protease 2): EXP from CTD PMID:12904520
- HMOX1: EXP from CTD PMID:12649161
- FNDC5: EXP from CTD PMID:32165127
- DUSP10: EXP from CTD PMID:17151092
- IL33R: EXP from CTD PMID:40097042
- AGER: EXP from CTD PMID:22178603; IEP PMID:21906738
- PIK3CG: ISO PMID:17526805
- SERPINF1 (serpin family F member 1): IMP PMID:18322021
- JAK2: EXP from CTD PMID:20943775
- ACSL3: ISO PMID:14622223
- CHUK: ISO PMID:20472709
- EGFR: ISO PMID:22824323
- TIMP1: EXP from CTD PMID:17569694
- TNFRSF1B: IMP PMID:21081778
- NPFF: ISO PMID:10220558
- IL6: EXP from CTD PMID:11181422 | treatment, ISO PMID:25319517
- CCL5: ISO PMID:17164972; ISO PMID:19486528
- TNF: EXP from CTD PMID:11181422 | treatment, ISO PMID:25706245; ISO PMID:26069367
- PTGS2: EXP from CTD PMID:11094054; ISO PMID:17701021; ISO PMID:18266613; 1 more
- PPARG: EXP from CTD PMID:19926821; ISO PMID:18455351; ISO PMID:18479673
- TSLP: EXP from CTD PMID:28329851
- SLC11A1: EXP from CTD PMID:38762191; ISO PMID:17035062
- SDC1: IMP PMID:14704229
- CHIA: ISO PMID:17450126
- ALOX5: ISO PMID:1386887
- AKAP12: ISO PMID:24623461
- GBA1: ISO PMID:11994410
- MIR22 (microRNA 22): EXP from CTD PMID:28161397
- TP73: EXP from CTD PMID:28212736
- BDKRB1: EXP from CTD PMID:20152050
- ACSS2: IEP PMID:25533197
- TLR9: EXP from CTD PMID:19797157
- CXCR3 (C-X-C motif chemokine receptor 3): EXP from CTD PMID:12517959
- ASIC3: EXP from CTD PMID:11588175
- TREX1: EXP from CTD PMID:16845398
- APOA1: EXP from CTD PMID:20972769
- CXCL2: EXP from CTD PMID:23451061
- CSF2: EXP from CTD PMID:23159501
- OPRM1: ISO PMID:19298846
- SELP: ISO PMID:22391529
- PROCR (protein C receptor): EXP from CTD PMID:23774263
- ANXA1: ISO PMID:11005211
- LEP: EXP from CTD PMID:14599722
- ZFP36: EXP from CTD PMID:12756304
- MUC2: ISO PMID:15980276
- KYNU: EXP from CTD PMID:16365156
- MIR217: EXP from CTD PMID:26891083
- IL15: ISO PMID:12572774
- RORC: EXP from CTD PMID:22325453
- ACE2: EXP from CTD PMID:19453650
- NPY5R (neuropeptide Y receptor Y5): ISO PMID:12161018
- IFNG: EXP from CTD PMID:21937650 | resistance, ISO PMID:20953328
- BDKRB2: EXP from CTD PMID:20152050; ISO PMID:15021973; ISO PMID:7791078
- TNFAIP3: EXP from CTD PMID:24453940
- IL10 (interleukin 10): EXP from CTD PMID:11181422; IEP PMID:26802082; ISO PMID:20304473; 2 more
- AMBP: IEP PMID:17765145
- PPARA: EXP from CTD PMID:21300114
- TNFSF15: EXP from CTD PMID:20980995
- MIR30C1: EXP from CTD PMID:34217758
- CHRNA4: EXP from CTD PMID:20943775
- GRK5: ISO PMID:20945396
- CALCA: EXP from CTD PMID:11588175; ISO PMID:21958434
- EDNRA (endothelin receptor type A): ISO PMID:18632188
- AHR: EXP from CTD PMID:22273745
- CD40: ISO PMID:17804565
- ATP7B: EXP from CTD PMID:22945834
- NPPB: EXP from CTD PMID:19803787
- CYP1A1: ISO PMID:16006567
- MMP2: EXP from CTD PMID:24795235
- NTRK2: ISO PMID:21958434
- PDGFB: IEP PMID:11780721
- ASIC2: EXP from CTD PMID:11588175
- F11R: ISO PMID:17007822
- CYBB: ISO PMID:19234224
- ICAM1: EXP from CTD PMID:19324842; ISO PMID:15037117; ISO PMID:20980457 | treatment, ISO PMID:20600813; ISO PMID:21658725
- CYSLTR1: IMP PMID:12487226
- IL17RA: EXP from CTD PMID:29724254
- PTPN1: EXP from CTD PMID:28899902
- AIF1: ISO PMID:19020040
- EIF4EBP1 (eukaryotic translation initiation factor 4E binding protein 1): EXP from CTD PMID:26297436
- NGF: EXP from CTD PMID:10653021; ISO PMID:19200610
- TNFAIP6: treatment, IMP PMID:21837654
- IFNL3: EXP from CTD PMID:28394349
- CCR5: ISO PMID:16320322
- TNFRSF11A: IEP PMID:18248671
- PDE5A: ISO PMID:19129291
- NOS2: EXP from CTD PMID:11289658
- PDPN (podoplanin): ISO PMID:15849211
- CXCL8: EXP from CTD PMID:20578705
- SLC22A5: EXP from CTD PMID:21641380
- F3: ISO PMID:25772383
- CCL3: EXP from CTD PMID:19762220
- CEBPB: IEP PMID:10370372
- IL1B: EXP from CTD PMID:11181422; ISO PMID:15050649; ISO PMID:17676395; 1 more | treatment, ISO PMID:25706245; ISO PMID:26069367
- APOA4 (apolipoprotein A4): ISO PMID:10892728
- CCL11: EXP from CTD PMID:23707484
- UGT1A1: ISO PMID:16339353
- ASIC1: EXP from CTD PMID:11588175
- STAT3: EXP from CTD PMID:20943775
- WDR1: EXP from CTD PMID:17515402
- TRPA1 (transient receptor potential cation channel subfamily A member 1): EXP from CTD PMID:20601631 | treatment, ISO PMID:22905134
- IRF7: EXP from CTD PMID:20513754
- TLR4: EXP from CTD PMID:16651628
- ACSL6: ISO PMID:14622223
- LST1: severity, IEP PMID:16362817
- GATA3: EXP from CTD PMID:22325453
- CD36: ISO PMID:22470565
- NLRP3: EXP from CTD PMID:12032915
- SOD1: EXP from CTD PMID:22867017
- MVK: EXP from CTD PMID:24073415
- FGF2: EXP from CTD PMID:21087489; ISO PMID:19474406
- MIR21: EXP from CTD PMID:29355689
- GAL: EXP from CTD PMID:17999197
- CXCR2: ISO PMID:15516486; ISO PMID:23144964
- TACR1: ISO PMID:18053315
- CTLA4: IEP PMID:21072213
- AGTR2: ISO PMID:15153562
- MIR34A: EXP from CTD PMID:23834033
- AKT1: EXP from CTD PMID:24448315; ISO PMID:19622728 | severity, ISO PMID:23904165
- PCSK1: ISO PMID:14630714; ISO PMID:27837406
- IL1A: EXP from CTD PMID:21467745; IDA PMID:2636224 | treatment, ISO PMID:8761432
- TACR3: ISO PMID:10891623
- EGR1: EXP from CTD PMID:22094456
- CASP1: EXP from CTD PMID:22325453
- CCL4: EXP from CTD PMID:19762220
- BDNF: EXP from CTD PMID:21087489; ISO PMID:20223282
- CRP: EXP from CTD PMID:14970111; IAGP from ClinVar; ISO PMID:19917410
- SH2B3: EXP from CTD PMID:21496118
- ERCC1: ISO PMID:24011075
- IKBKB: EXP from CTD PMID:29036520
- BPIFA1: ISO PMID:20949060
- IDO1: EXP from CTD PMID:16365156
- PLA2G7: IEP PMID:19886071
- AKR1B1: ISO PMID:17030682
- TBX21: EXP from CTD PMID:22325453

Disease: Inflammation
A pathological process characterized by injury or destruction of tissues caused by a variety of cytologic and chemical reactions. It is usually manifested by typical signs of pain, heat, redness, swelling, and loss of function.
Identifier: DOID:9005372
Synonyms: Inflammations; inflammatory disease
Parent terms: is a Immune & Inflammatory Diseases; is a Pathologic Processes
Child terms with annotated genes: sinusitis (82); autoinflammatory disease (151); immunodeficiency 82 (1); immunodeficiency 71 (1); osteomyelitis (19); nephritis (426); rheumatic disease (771); neuritis (191); pharyngitis (3); gastroenteritis (489); dermatitis (472); myelitis (32); rhinitis (219); pancreatitis (226); pneumonia (292); bronchitis (110); myositis (86); encephalomyelitis (178); spondylitis (45); thyroiditis (51); Systemic Inflammatory Response Syndrome (387); Neurogenic Inflammation (15); Foreign-Body Reaction (3); Serositis (2); Acute-Phase Reaction (22); Suppuration (53); Otitis (143); Autoinflammation with Arthritis and Dyskeratosis (1); systemic lupus erythematosus (213); meningitis (86); encephalitis (91); fasciitis (1); periostitis (2)
